mannosyltransferase complex
Aspergillus nidulans FGSC A4, Gene Ontology annotations

A complex that possesses mannosyltransferase activity.

Identifier: GO:0031501
Parent terms: is a intracellular protein-containing complex; is a transferase complex
Child terms with annotated genes: mannan polymerase complex (10); dolichyl-phosphate-mannose-protein mannosyltransferase complex (1); dolichol-phosphate-mannose synthase complex (2); glycosylphosphatidylinositol-mannosyltransferase I complex (2)
Aspect: cellular component
Evidence codes: IBA biological aspect of ancestor

Genes annotated directly (1):
- ANIA_00315 (uncharacterized protein): part of, IBA

Further genes annotated to more specific terms (15):
ANIA_02626, ANIA_10265, ANIA_07672, ANIA_07562, ANIA_04395, ANIA_04716, gpi14, ANIA_11234, ANIA_01969, pbn1, ANIA_01620, pmt1, ANIA_07534, ANIA_08986, ANIA_06992
